viscerocranium
Mus musculus, Alliance of Genome Resources curated wild-type expression

Identifier: EMAPA:18022
Parent terms: part of cranium
Child terms with annotated genes: temporal bone squamous part (10); ethmoid bone primordium (11); facial bone primordium (592); optic foramen (7); orbital fissure (4); orbito-sphenoid (647); ethmoid bone (13); facial bone (13); nasal bone (23); turbinate bone (12); turbinate bone primordium (494); viscerocranium bone (61)
Aspect: anatomical structure
Further genes annotated only to more specific terms: 1326

Genes expressed here (12):
- Ano1 (anoctamin 1, calcium activated chloride channel): (TS28, RNA in situ) PMID:19059364
- Ano3 (anoctamin 3): (TS28, RNA in situ) PMID:19059364
- Ano6 (anoctamin 6): (TS28, RNA in situ) PMID:19059364
- Bcl11b (B cell leukemia/lymphoma 11B): (TS22, immunohistochemistry) PMID:25511173; (TS24, immunohistochemistry) PMID:25511173
- Bpifa1 (BPI fold containing family A, member 1): (TS22, RNA in situ) PMID:11396972
- Evc2 (EvC ciliary complex subunit 2): (TS23, knock-in reporter) PMID:27164562
- Fam181b (family with sequence similarity 181, member B): (TS22, RNA in situ) PMID:26407640
- Fap (fibroblast activation protein): (TS23, RNA in situ) PMID:21267068
- Gpx2 (glutathione peroxidase 2): (TS21, RNA in situ) PMID:21323725; (TS22, RNA in situ) PMID:21323725
- Lgr5 (leucine rich repeat containing G protein coupled receptor 5): (TS21, RNA in situ) PMID:9920770
- Tcf7 (transcription factor 7, T cell specific): (TS22, RNA in situ) PMID:8223271
- Tor1aip2 (torsin A interacting protein 2): (TS24, RNA in situ) PMID:20623326
